# protein modification by small protein conjugation (GO:0032446)

Organism: Caenorhabditis elegans
Source: WormEnrichr library GO Biological Process 2018
Set type: genes annotated to a Gene Ontology biological process

Genes (47):
aos-1, smo-1, ubq-1, chn-1, F52C6.3, uba-2, ubq-2, hecw-1, moc-3, swah-1, ubc-12, madd-2, ufd-2, uba-5, ula-1, pdr-1, rnf-126, ned-8, vhl-1, ubr-1, mgrn-1, gei-17, nhl-1, ntl-4, ubc-1,
Y92H12A.2, rbx-2, mib-1, Y53G8AR.5, rfl-1, ubc-13, brc-1, brd-1, rnf-113, ubc-9, zhp-3, let-70, ubc-18, F10G7.10, cand-1, rps-27A, rbx-1, wwp-1, uba-1, eel-1, dcn-1, kel-8
